Disease: autosomal dominant Robinow syndrome 1
Species: Homo sapiens
Database: Rat Genome Database disease ontology annotations
Description: A Robinow syndrome characterized by autosomal dominant inheritance of dysmorphic features resembling a fetal face, mesomelic limb shortening, hypoplastic external genitalia in males, and renal and vertebral anomalies that has material basis in heterozygous mutation in the WNT5A gene on chromosome 3p.
Identifier: DOID:0060766
Synonyms: DRS1; WNT5A-related condition
Parent terms: is a autosomal dominant disease; is a Robinow syndrome
Evidence codes: IAGP association of genotype and phenotype

Genes annotated directly (4):
- DVL3 (dishevelled segment polarity protein 3): IAGP from ClinVar PMID:25741868
- FZD2 (frizzled class receptor 2): IAGP from ClinVar PMID:29276006
- WNT5A (Wnt family member 5A): IAGP from ClinVar; IAGP from OMIM; IAGP from ClinVar PMID:16602827; 5 more
- DVL1 (dishevelled segment polarity protein 1): IAGP from ClinVar PMID:25741868
